Transcription factor: SP2 (Sp2 transcription factor)
Species: Homo sapiens
Database: TFLink, small-scale evidence

Targets (11):
- PAPSS2 (3'-phosphoadenosine 5'-phosphosulfate synthase 2): chromatin immunoprecipitation assay, inferred by curator [GTRD, TRRUST]; PMID 11931653, 29087512, 27924024
- PLP1 (proteolipid protein 1): inferred by curator [TRED]; PMID 17202159
- CEACAM1 (CEA cell adhesion molecule 1): inferred by curator [TRRUST]; PMID 15126343, 29087512
- DNMT3A (DNA methyltransferase 3 alpha): chromatin immunoprecipitation assay, inferred by curator [GTRD, TRRUST]; PMID 27924024, 29087512, 15362956
- MMP9 (matrix metallopeptidase 9): chromatin immunoprecipitation assay, electrophoretic mobility shift assay, inferred by curator [GTRD, HTRI, TRRUST]; PMID 17071613, 22900683, 29087512, 27924024
- DNMT3B (DNA methyltransferase 3 beta): chromatin immunoprecipitation assay, inferred by curator [GTRD, ReMap, TRRUST]; PMID 27924024, 29087512, 29126285, 15362956
- MAT2A (methionine adenosyltransferase 2A): chromatin immunoprecipitation assay, inferred by curator [GTRD, ReMap, TRRUST]; PMID 11124935, 29087512, 29126285, 27924024
- HSD17B2 (hydroxysteroid 17-beta dehydrogenase 2): inferred by curator [TRRUST]; PMID 29087512, 18270252
- CD14 (CD14 molecule): inferred by curator [TRRUST]; PMID 11698458, 29087512
- MYC (MYC proto-oncogene, bHLH transcription factor): chromatin immunoprecipitation assay, inferred by curator [FANTOM4_via_DoRothEA, GTRD, ReMap]; PMID 27924024, 29126285, 8349701, 20211142
- TRA (T cell receptor alpha locus): inferred by curator [TRRUST]; PMID 29087512, 1341900
